Organism: Homo sapiens
Source: Enrichr library Orphanet Augmented 2021
Set type: genes associated with a disease
Resource: http://www.orphadata.org/

Genes (101):
BUB1B, WDHD1, MAD2L1, UHRF1, CDC45, DEPDC1, KIF15, KNL1, BRCA1, MND1, ESPL1, BIRC5, KIF4A, CKAP2L, STIL, PRR11, MCM10, POLE2, PBK, CHEK1, BRIP1, GTSE1, BUB1, ESCO2, CENPA,
KIF2C, IQGAP3, ORC1, CDC25C, SGO1, NEIL3, SGO2, NUSAP1, SKA1, DTL, CENPU, HELLS, RAD51AP1, BRCA2, SKA3, TRIP13, HJURP, ASPM, PLK4, CDCA2, TOP2A, NEK2, ERCC6L, CENPE, MKI67,
CENPI, KIF20B, FOXM1, ATAD2, KIF14, NUF2, CCNB2, CLSPN, PARPBP, DEPDC1B, NDC80, POLQ, TPX2, KIF23, MELK, KIF11, TTK, CENPF, NCAPG, SHCBP1, AURKA, TICRR, CEP55, TROAP, CCNB1,
NCAPG2, HMMR, SMC4, PRC1, CDC6, DIAPH3, FBXO5, CDK1, FANCI, DLGAP5, NCAPH, EXO1, KNTC1, E2F7, CCNA2, KIF18B, RRM2, KIF18A, CIP2A, PCLAF, CDKN3, AUNIP, ARHGAP11A, KIF20A, ECT2,
GINS1

Gene list: Lethal fetal cerebrorenogenitourinary agenesis/hypoplasia syndrome ORPHA:439897
